# regulation of RNA polymerase II regulatory region sequence-specific DNA binding

Organism: Homo sapiens
Source: Gene Ontology annotations
Aspect: biological process
Evidence codes: IMP mutant phenotype

Any process that modulates the frequency, rate or extent of RNA polymerase II regulatory region sequence-specific DNA binding.

Genes annotated directly (1):
- NSD1 (nuclear receptor binding SET domain protein 1): acts upstream of or within, IMP PMID:20837538

Further genes annotated to more specific terms (1):
- ZNF593 (zinc finger protein 593)

Identifier: GO:1903025
Parent terms: is a regulation of transcription regulatory region DNA binding
Child terms with annotated genes: negative regulation of RNA polymerase II regulatory region sequence-specific DNA binding (1)
